Transcription factor: ZIC4 (Zic family zinc finger 4)
Species: Homo sapiens
Database: ChEA3 tissue library, circulatory
Content: genes co-expressed with the factor in samples of this tissue

Co-expressed genes (300):
TLX1, ZIC1, RBPJP7, PCNPP3, MTCO3P12, RP11-643N23.2, RP11-810K23.7, AQP7P2, SH3GL2, CTC-260E6.2, ABCB10P4, CYP4F25P, FAM90A8, AL050303.11, OR7E66P, FAM90A16, FAM90A9, COTL1P1, OR10G7, DKK2, LCE1D, CTC-550M4.1, AC254952.1, LAMP5, CTD-2085J24.5,
FERMT3, OR10D4P, RP11-467M13.3, USP17L13, GLDC, AC079781.7, POM121L10P, RP1-20N2.7, BRWD1P3, PLSCR5, FOXG1, PRPH, NPTX2, TRPC2, HMGN1P11, POU4F1, OR2J4P, OR3A3, RP11-255A11.4, NTSR1, AMYP1, IGLL4P, SNRPCP11, GPR25, PPY2P,
ATP5F1AP8, CYP4F27P, RNF151, NRADDP, CCL23, RP11-701B6.1, AL356806.3, DDIT4L, AC068279.3, GCNT1P4, CTD-2649C14.1, SCN10A, RNF2P1, DCAF8L1, RP11-17M15.2, SNX18P5, FAM47DP, AC073464.7, CCL14, TMEM171, CLUHP8, ISL2, IGKV1OR-2, CUZD1, MVP,
KB-1572G7.4, SPINK2, RP4-597N16.1, LINC02572, RP11-14J7.7, PROZ, RP11-639E23.1, EZH2P1, RP11-250H24.2, LA16C-13E4.3, MTND3P10, OR3A1, SERTM1, CPNE9, RP11-589F4.2, SDR9C7, KRTAP5-11, FP325317.1, TXNRD1, GXYLT1P3, CDRT15L2, RP11-1180F24.1, ISCA1P4, LRFN2, EIF2B2,
MYC, LL22NC03-88E1.18, RAB17, PLCZ1, RP11-58C22.1, GNAT1, PGF, IGLV5-52, AQP7P1, CPLX3, COL6A5, SLC10A5, RP11-368M16.6, NGEF, AC018804.6, SPMIP6, DDX11L8, TUBA8, RP11-571E6.4, OR6E1P, SNX18P4, TRMT1, RP11-295P22.2, KB-226F1.4, SRPX,
LRRC71, RP11-1112G13.3, AC009237.11, ATP6V1G3, RPL31P47, CTB-25J19.1, RP11-552E4.3, RP11-154P18.2, TSPAN4, LRIT3, RP11-677M14.5, MGAT2, AFAP1L1, SOX17, RP11-19N8.3, RP11-98L5.4, CCNA1, AC093850.1, AKAP4, RP11-6L6.2, CYP4F60P, AC007560.1, RP5-1142J19.2, GAPDHP22, CHRFAM7A,
BMP8A, KRT6A, APBA2, RP11-459O16.7, TUBAL3, TFAP2A, RP11-735A19.3, NDUFA3P3, ZNF847P, AC104650.1, MTHFD2P7, SPTBN2, COX5BP2, MTND2P30, RNASE13, CTD-2272G21.3, KRTAP9-4, RP11-492M19.3, USP17L16P, XXBAC-BPG637J10.3, RRS1, VN1R84P, RP11-378I6.2, RP11-55J15.2, COX6B1P5,
RPSAP52, CTC-535M15.1, IFNA20P, RNF148, RP11-340M11.1, GLUD2, POU1F1, TAS2R5, PTX3, BGLAP, RP11-598D12.4, AC009303.3, PTPRR, AKR1C3, SLC38A5, RP11-632K20.6, MYO1A, GFUS, SOX8, ARMC5, GCKR, AP002884.2, ANKRD54P1, CUL4A, AL450992.6,
RPL23AP4, OR6B2, CACNA1B, ZBTB45P1, NT5CP1, GDPD3, OR4A49P, RNH1, GSDMD, FAM24B, EIF3D, OR10S1, CRYBB2, DNAJA3, DTD1, NOXRED1, DUS3L, ARHGAP24, RBCK1, RP11-242D8.2, RP11-445O16.2, HNRNPF, RP11-381E24.1, SNAPC5P1, RP11-564D11.3,
QTRT1, RP11-228M15.1, OR2AG2, ZNF833P, RP11-432I13.5, ODC1, CLCN1, AL358852.1, BCO1, GPR4, TRIP6, LARP1BP2, CDC123, NPHS2, IGFBP1, ANXA3, ARHGEF1, RP11-349G13.1, SLC10A4, RAX, RMDN3, FARSA, AC055876.1, LGALS1, MAOA,
SMIM11, PKN1, SLC6A19, RP11-146D12.6, RP11-327I22.3, RPS9P1, HEPN1, THAP12P3, FTHL18P, GAK, TSSK5P, TRHR, SMCO2, RP11-17P16.2, AC064836.3, RP4-713B5.2, TUBB8P2, RAB6C-AS1, MPG, FXYD5, HCG9P5, PROKR1, ABC14-864958H18.2, HPDL, STX1A,
SNRPCP19, BCAP31, CSN3, ARL14, RP11-697E2.7, RP11-472F19.1, RPL23AP80, ARHGAP22, FBLL1, WBP1LP4, SPDYC, RP11-551L14.8, CACTIN, CNTNAP3B, TMPRSS9, DERA, CBR3, HPX, KRT85, DDX4, RP11-320L11.2, STING1, SURF4, VIM, PNMA2
